Organism: Homo sapiens
Source: GenCC gene-disease validity submissions

Genes (1):
- MAF (MAF bZIP transcription factor): strong (autosomal dominant, Ambry Genetics); strong (autosomal dominant, Labcorp Genetics (formerly Invitae)) PMID:25865493 PMID:28482824; definitive (autosomal dominant, G2P) PMID:25865493; strong (autosomal dominant, PanelApp Australia) PMID:30160832 PMID:34643041

Disease: Ayme-Gripp syndrome
Identifier: MONDO:0010992
